regulation of epithelial cell differentiation
Mus musculus, Gene Ontology annotations

Any process that modulates the frequency, rate or extent of epithelial cell differentiation.

Identifier: GO:0030856
Parent terms: is a regulation of cell differentiation; is a regulation of multicellular organismal development
Regulates: regulates epithelial cell differentiation
Child terms with annotated genes: negative regulation of epithelial cell differentiation (58); positive regulation of epithelial cell differentiation (67); regulation of polarized epithelial cell differentiation (1); regulation of endothelial cell differentiation (43); regulation of epidermal cell differentiation (66); regulation of stomach neuroendocrine cell differentiation (1); regulation of hepatocyte differentiation (4); regulation of lung ciliated cell differentiation (3); regulation of lung goblet cell differentiation (2); regulation of odontoblast differentiation (11); regulation of lens fiber cell differentiation (10); regulation of intestinal epithelial cell development (1); regulation of pancreatic A cell differentiation (2); regulation of epithelial cell differentiation involved in kidney development (19)
Aspect: biological process
Evidence codes: IBA biological aspect of ancestor; IDA direct assay; IEA electronic annotation; IMP mutant phenotype

Genes annotated directly (10):
- Apc (APC, WNT signaling pathway regulator): acts upstream of or within, IMP (occurs in crypt of lieberkuhn; regulates epithelial cell differentiation) PMID:9771477
- Ascl1 (achaete-scute family bHLH transcription factor 1): acts upstream of or within, IMP PMID:23284756
- Ctnnb1 (catenin beta 1): acts upstream of or within, IMP (occurs in prostate epithelium; regulates epithelial cell differentiation) PMID:12813461
- Eppk1 (epiplakin 1): involved in, IMP PMID:23599337
- Foxj1 (forkhead box J1): acts upstream of or within, IDA (regulates epithelial cell differentiation) PMID:16574095
- Gata3 (GATA binding protein 3): involved in, IBA
- Prlr (prolactin receptor): acts upstream of or within, IMP PMID:11706048
- Stat5a (signal transducer and activator of transcription 5A): acts upstream of or within, IMP PMID:11706048 | involved in, IEA
- Stat5b (signal transducer and activator of transcription 5B): acts upstream of or within, IMP PMID:11706048 | involved in, IEA
- Xdh (xanthine dehydrogenase): acts upstream of or within, IMP PMID:12502743

Further genes annotated to more specific terms (169):
Mmp9, Shoc2, Zeb2, Apold1, Ipo7, Frzb, Ikbkb, Vhl, Mafg, Il1a, Pax2, Ajap1, Ptch2, Krt36, Acvrl1, Csf1r, Extl3, Yap1, Numa1, Il1b, Dll1, Mrtfa, Rock2, Wnt9b, Hey1,
Rhob, Sgpp1, Nfe2l1, Ptch1, Erbin, Lef1, Rfx3, Med1, Dsg1b, Id1, Mycl, Proc, Akap11, Tnf, Reg3g, Spred1, Foxp1, Bmp2, Cdkn1b, Dsg1c, Osr1, Srsf6, Btg1, Prom1, Ovol2,
Etv4, Gdf2, Zdhhc21, Zfp36l1, Spred2, Bmp4, Wnt10b, Sprr5, Spry2, Hoxa7, Smo, Sox9, Vezf1, Nkx6-3, Msx2, Foxc1, Tbx3, Ovol3, Hey2, Cldn5, Pkp1, Cebpb, Grhl1, Jag1, Dsp,
Krt14, Gdnf, Tmem100, Foxa3, Cdh5, Cyp27b1, Pax8, Wfdc2, Hes1, Foxp4, Foxn1, Klf7, Ezh2, Sox2, Mycn, Kdf1, Dmbt1, Spry1, Tlr9, Sfrp4, Lif, Stat1, Errfi1, Vcl, Cd109,
Bad, Ceacam1, Lhx1, Commd5, Atoh1, Serpine1, Cops3, Nodal, Trp63, Msx1, Krt15, Tgfbr1, Zfp800, Spred3, Plcb1, F11r, Ncoa3, Cdkn1c, Bmp6, Esrp1, Vegfa, Foxj2, Rock1, Notch1, Cd24a,
Tgfb2, Pax6, Ifng, Cul7, Maff, Vdr, Macroh2a2, Cited1, S1pr2, Wwtr1, Cav1, Trp73, Keap1, Macroh2a1, Tnfrsf1a, Zeb1, Prkch, Pax4, Dicer1, Atoh8, Gdf3, Add1, Krt84, Mir7-1, Fat4,
Zfp36, Abca12, Dspp, Rptor, Sfn, Notch4, Fgf2, S1pr3, Etv2, Hes5, Alox8, Reg3a, Mesp1, Prkx, Sall1, Dsg2, Dsg1a, Sult2b1, Foxe3
